# immunodeficiency 23

Organism: Danio rerio
Source: Alliance of Genome Resources disease annotations
Evidence codes: IEA electronic annotation

A combined T cell and B cells immunodeficiency characterized by marked atopy and autoimmunity caused by increased T(H)2 and T(H)17 cytokine production by CD4(+) T cells, T-cell lymphopenia, reduced memory B-cell numbers, recurrent respiratory and skin infections beginning in early childhood, increased serum IgE, and variable developmental delay or intellectual impairment that has material basis in homozygous or compound heterozygous mutation in the PGM3 gene on chromosome 6q14.1.

Associated genes (1):
- pgm3 (phosphoglucomutase 3): implicated via orthology, IEA based on PGM3 (Hsa)

Identifier: DOID:0111953
Synonyms: CID due to PGM3 deficiency; combined immunodeficiency due to PGM3 deficiency; IMD23; Immunodeficiency-Vasculitis-Myoclonus Syndrome; immunodeficiency with hyper IgE and cognitive impairment; IVMS
Parent terms: is a autosomal recessive disease; is a combined T cell and B cell immunodeficiency
